Organism: Mus musculus
Source: Mouse Genome Informatics, Mammalian Phenotype annotations of single-gene genotypes

Genes whose perturbation gives this phenotype (35):
- Asxl1 (ASXL transcriptional regulator 1): Asxl1<tm1.2Iaai>/Asxl1<tm1.2Iaai> PMID:24218140
- Prrx1 (paired related homeobox 1): Prrx1<tm1Tex>/Prrx1<tm1Tex> PMID:7758948
- Dlg1 (discs large MAGUK scaffold protein 1): Dlg1<Gt(gt1.8geo)1Ber>/Dlg1<Gt(gt1.8geo)1Ber> PMID:11238884
- Gsc (goosecoid homeobox): Gsc<tm1Pgr>/Gsc<tm1Pgr> PMID:7555718
- Lmna (lamin A): Lmna<Dhe>/Lmna<+> PMID:20376364
- Rpgrip1l (Rpgrip1-like): Rpgrip1l<tm1Urt>/Rpgrip1l<tm1Urt> PMID:17558409
- Gcn1 (GCN1 activator of EIF2AK4): Gcn1<em2Itohk>/Gcn1<em2Itohk> PMID:32324833
- Itgb1 (integrin beta 1 (fibronectin receptor beta)): Itgb1<tm2Son>/Itgb1<tm2Son> PMID:9553049
- Tcof1 (treacle ribosome biogenesis factor 1): Tcof1<tm1Mjd>/Tcof1<+> PMID:10888597; Tcof1<tm1Mjd>/Tcof1<+> PMID:16938878
- Zfhx4 (zinc finger homeodomain 4): Zfhx4<tm1.1Rnis>/Zfhx4<tm1.1Rnis> PMID:34732852
- Cplane1 (ciliogenesis and planar polarity effector 1): Cplane1<b2b012Clo>/Cplane1<b2b012Clo> PMID:25877302
- Tmem67 (transmembrane protein 67): Tmem67<tm1Dgen>/Tmem67<tm1Dgen> PMID:23283079
- hpmd: hpmd/hpmd PMID:11818962
- Fgfrl1 (fibroblast growth factor receptor-like 1): Fgfrl1<tm1.1Ptew>/Fgfrl1<tm1.1Ptew> PMID:19383940
- Tnfsf11 (tumor necrosis factor (ligand) superfamily, member 11): Tnfsf11<gum>/Tnfsf11<gum> PMID:26234751
- Mks1 (MKS transition zone complex subunit 1): Mks1<hlb614>/Mks1<hlb614> PMID:21045211
- Ifitm5 (interferon induced transmembrane protein 5): Ifitm5<em1Pmof>/Ifitm5<+> PMID:29174564
- Ednra (endothelin receptor type A): Ednra<tm1Ywa>/Ednra<tm1Ywa> PMID:9449664
- Crkl (Crk like proto-oncogene, adaptor protein): Crkl<snoopy>/Crkl<snoopy> PMID:23469164; Crkl<snoopy>/Crkl<snoopy> PMID:25565927
- Foxn3 (forkhead box N3): Foxn3<Gt(XE749)Byg>/Foxn3<Gt(XE749)Byg> PMID:20691664
- Prdm16 (PR domain containing 16): Prdm16<csp1>/Prdm16<csp1> PMID:20007998
- Cdk10 (cyclin dependent kinase 10): Cdk10<tm1.2Kald>/Cdk10<tm1.2Kald> PMID:28886341
- Vps25 (vacuolar protein sorting 25): Vps25<m1Lis>/Vps25<m1Lis> PMID:25373905
- Zeb1 (zinc finger E-box binding homeobox 1): Zeb1<tm2Yhi>/Zeb1<tm2Yhi> PMID:9389660
- Nabp2 (nucleic acid binding protein 2): Nabp2<tm1.2Nfel>/Nabp2<tm1.2Nfel> PMID:22940690
- Edn1 (endothelin 1): Edn1<tm1Utj>/Edn1<tm1Utj> PMID:8152482
- Acvr2a (activin receptor IIA): Acvr2a<tm1Zuk>/Acvr2a<tm1Zuk> PMID:7885474; Acvr2a<tm1Hsch>/Acvr2a<tm1Hsch> PMID:10452853
- Baz1b (bromodomain adjacent to zinc finger domain, 1B): Baz1b<MommeD10>/Baz1b<MommeD10> PMID:19099580
- Sc5d (sterol-C5-desaturase): Sc5d<tm1Fdp>/Sc5d<tm1Fdp> PMID:12812989
- Fuz (fuzzy planar cell polarity protein): Fuz<Gt(OSTGST001398)Lex>/Fuz<Gt(OSTGST001398)Lex> PMID:21935430
- Eya1 (EYA transcriptional coactivator and phosphatase 1): Eya1<tm1Rilm>/Eya1<tm1Rilm> PMID:10471511
- Smad2 (SMAD family member 2): Smad2<tm1Enl>/Smad2<+> PMID:9655392
- Gata3 (GATA binding protein 3): Gata3<tm1Gsv>/Gata3<tm1Gsv> PMID:34383890
- Egfr (epidermal growth factor receptor): Egfr<wa2>/Egfr<Wa5> PMID:15366372
- Gpc3 (glypican 3): Gpc3<tm1Fil>/Y PMID:10402475; Gpc3<tm1Fil>/Gpc3<tm1Fil> PMID:10402475

Phenotype: mandible hypoplasia
decrease in the number of normal cells in normal arrangement in the mandible, typically resulting in decreased size
Identifier: MP:0000460
Synonyms: hypognathia; hypoplasia of lower jaw; hypoplasia of mandible; hypoplastic lower jaw; hypoplastic mandible; mandibular hypoplasia
Parent terms: is a small mandible; is a facial bone hypoplasia
